# classic congenital adrenal hyperplasia due to 21-hydroxylase deficiency, simple virilizing form

Organism: Homo sapiens
Source: GenCC gene-disease validity submissions

Genes (1):
- CYP21A2 (cytochrome P450 family 21 subfamily A member 2): supportive (autosomal recessive, Orphanet)

Identifier: MONDO:0017840
